Transcription factor: ZNF280A (zinc finger protein 280A)
Species: Homo sapiens
Database: ChEA3, ARCHS4 co-expression library
Content: the 300 genes whose expression follows the factor's most closely across public RNA-seq samples

Co-expressed genes (300):
OR51A10P, OR51K1P, HBBP1, DNAH14, PRAMEF15, ZSCAN5B, TPRX1, PRAMEF6, DUXA, PRAMEF19, OR51I1, TPRX2, PRAMEF27, PRAMEF5, PRAMEF4, CSMD1, PRAMEF18, PRAMEF9, ZNF735, PRAMEF22, PRAMEF25, FOXR1, HNRNPCL3, PRAMEF26, DPRX,
KHDC1P1, PRAMEF20, VPS13C, C1DP2, PRAMEF11, UBTFL5, ZSCAN4, DUXB, ARGFX, BECN2, KLF17, ZIM3, C1DP4, UBTFL3, ZNF679, PREB, LEUTX, ZNF723, PRAMEF17, MBD3L2, SMPD2, DNAH8, VWDE, KHDC1L, BLTP1,
BRDT, DPPA3P2, TRIM75, HNRNPCL4, MYCBP2, DPPA3, CPED1, NLK, CCNE1, PRR23B, SDCCAG8, SOX15, PRAMEF33, SNAI1P1, TRIM60, HNRNPCL1, ARL4D, SSU72L5, DMD, RAC1P9, USF1, PRAMEF10, NAA11, MBD3L5, ATP1B3P1,
UBTFL2, GIP, KHDC3L, SSU72L2, HNRNPCL2, UBTFL1, PDCL3, PRSS58, IL17B, SSU72L6, PRAMEF12, SSU72L4, DPPA5, NANOGNB, SSX4, SSX4B, PRELID3BP4, BIK, SSU72L3, PKD1L3, SSX2, AMELX, GATA6, ZNF728, ACTL8,
ATP5PBP7, CCNA1, SIAH1, FIGLA, TRIM61, PRAMEF35P, MFSD2A, ZNF296, GDF9, NUP214, PRAMEF30P, MAGEA12, NAPRT, SNAPC2, FAM151A, TMEM92, ALG1L15P, MAJIN, SERTAD3, URB1, SYCP2L, RFPL4A, PRAMEF14, MKRN4P, SAGE1,
SSX2B, ALPG, GPATCH3, MBD3L3, NMNAT1, MAGEA2, CFAP58, TRIM51BP, ZNF733P, GINS3, ZNF705D, PRAMEF28P, HDGFL1, RHOXF2, SSX6P, PRAMEF36P, FRAT2, CCNB1, PRSS41, MAGEA6, OOSP2, PRAMEF8, KDM4E, ELOBP2, SPATA9,
YRDC, PRAMEF2, EXO1, MFAP1, TRIAP1P1, STXBP5, ZNF534, DHRS11, AURKC, RFPL4AL1, TCF24, ABCC6P1, ZP4, ORC1, ZNF734P, LYPD4, SSX1, UBE2C, SLC35E4, ABCB10P4, OR51B5, SSU72L1, DPPA2, TMEM247, AMD1,
IGHVII-44-2, DNAJC15, TRIM64FP, FMR1NB, C1DP3, TFB2M, CUL2, CSAG1, STRIP2, OBSCN, CCDC116, HYLS1, GTSF1, PRAMEF13, CENPA, TAS1R1, EIF4A3P1, RRM2, VENTXP3, TOR1B, USP7, DDIAS, L3MBTL3, RFPL1, RFPL2,
SPMIP9, CPEB1, KLHL11, YY1, STIL, TIMM8A, NUFIP1, CDC25A, ZNF479, RPS17P11, TAFA3, COL6A5, SLC6A5, PRAMEF34P, MPC1L, FBXO5, NRBF2, OR8G5, MBD3L4, ZSCAN5C, VN2R19P, FAM162B, KIF2C, ALDH1A2, SPDYC,
TRIM64DP, PABPN1L, IGHEP1, CCNA2, MAGEA3, PRAME, ZNF705G, HEATR1, ZP2, CT47B1, MEIOB, XKR3, KHDC1, SERTAD1, H1-7, ABCF2, BZW1P2, MED26, OOEP, PRAMEF1, ZNF394, UBTFL6, SPATA2, CDCA8, UTP14A,
TBPL1, TRIM53AP, YPEL2, NOL9, CDC45, RHEBL1, RHOXF2B, CTCFL, TRIM51FP, ZAR1, NUP153, OR51B4, NUP205, RYR1, SSX3, RPP25, RPL10L, ZNF581, MAGEB1, CYCS, EID3, PADI6, RAD54L, MYB, DDI2,
HEPH, CT47A10, CT47A2, CT47A3, CT47A4, CT47A5, CT47A8, CT47A9, MAGEB2, ZNF597, HIC2, CDR2, HIPK4, HHLA2, MEIOSIN, LRPPRC, OR51B6, POLR1E, HJURP, ZNF595, RHAG, CDC6, ADAMTS14, TEX19, FASTKD4
